Organism: Homo sapiens
Source: Harmonizome dataset HMDB Metabolites of Enzymes
Set type: metabolite
Association: protein-metabolite associations by manual literature curation
Measurement: association by literature curation

Genes (26):
PNPLA3 DGAT1 CEL PNLIPRP1 MOGAT2 PLB1 GPAT3 LIPG P4HB LIPC PLIN4 LIPF PNLIPRP2 DGAT2 LPL CES1 APOC2 MOGAT3 PNLIP LIPE MGLL PNPLA2 MTTP PNLIPRP3 PNPLA4
MOGAT1

Gene set: TG(20:4(5Z,8Z,11Z,14Z)/18:2(9Z,12Z)/20:5(5Z,8Z,11Z,14Z,17Z))[iso6]
Link: http://www.hmdb.ca/metabolites/HMDB10528
